Organism: Homo sapiens
Source: miEAA, GO Annotations indirect mature

microRNAs (41):
hsa-miR-519d-5p, hsa-miR-515-5p, hsa-miR-3922-3p, hsa-miR-4701-5p, hsa-miR-519e-5p, hsa-miR-4726-5p, hsa-miR-4451, hsa-miR-3187-3p, hsa-miR-548s, hsa-miR-6724-5p, hsa-miR-6508-3p, hsa-miR-588, hsa-miR-3121-5p, hsa-miR-6831-5p, hsa-miR-3123, hsa-miR-6744-3p, hsa-miR-6757-3p, hsa-miR-514b-3p, hsa-miR-3927-3p, hsa-miR-4781-3p, hsa-miR-4435, hsa-miR-6832-5p, hsa-miR-3176, hsa-miR-4640-5p, hsa-miR-6878-3p,
hsa-miR-6843-3p, hsa-miR-8073, hsa-miR-5695, hsa-miR-6848-3p, hsa-miR-221-5p, hsa-miR-514a-3p, hsa-miR-192-5p, hsa-miR-6131, hsa-miR-3117-5p, hsa-miR-4755-3p, hsa-miR-6773-5p, hsa-miR-215-5p, hsa-miR-3124-3p, hsa-miR-4757-5p, hsa-miR-3925-5p, hsa-miR-3663-5p

microRNA set: regulation of planar cell polarity pathway involved in neural tube closure (GO:2000167)
